FOXN2 (forkhead box N2)
Homo sapiens, ChEA3 tissue library, upper GI

Content: genes co-expressed with the factor in samples of this tissue

Co-expressed genes (300):
TIPE2, MTCO1P28, KCNK13, EBI3, MS4A6E, RP3-341D10.1, RPL12P31, TRPC5, TCP1P1, DCANP1, RP11-147K6.1, CTB-60B18.23, TPT1P10, AC068657.2, SRMS, RPL30P7, AF228730.13, CTD-2396E7.7, RPS7P12, AC009091.1, RP11-24H1.1, GPBAR1, RPL21P67, SOX5P1, NUTM1,
PKD1L2, CD74, AOAH, FTLP2, MNDA, RP11-501M7.1, TTLL13, MAP3K8, CTB-47B8.5, RPL12P41, HLA-DRA, LACC1, HRH2, C3AR1, RUBCNL, MRPS30, SAMSN1, CHI3L2, RP11-43D4.2, LILRB5, HLA-DPA1, LAGE3P1, TLR4, HLA-DRB4, GRM1,
RPS12P23, WBP1L, LCP2, TNFRSF4, PREX1, RGS2, RBBP6, LGMN, TAGAP, CYBB, C19orf84, STAB1, GIMAP5, C1QA, RGS1, CD300A, ARHGAP31, NPL, CD163L1, LRRC25, PHKB, PTPRC, MOGAT1, CD200R1, SESN1,
NFKB1, CEBPB, PFKFB3, DHDDS, CCR2, C1QC, RP11-15J10.1, C1QB, RP11-403P14.1, RPL10AP2, MPEG1, AIF1, ADAP2, GADD45A, CHRNG, CARD16, MERTK, CEBPA, WWP1, MS4A7, ETS2, RFTN1, CD33, BMS1P16, BICRAL,
TTYH2, IL3RA, HLA-DRB3, RNASE10, CCR1, RASSF2, CPLX4, OSBP, TP53INP1, TRIM34, GCC1, TLR6, HLA-DRB1, SPNS3, SHE, ZNF603P, VSIR, CASQ1, AKT3, TAF4, INPP5E, SAR1B, HSPA6, MAPK14, TNFRSF1B,
CMKLR1, LST1, ALAS1, GLIPR1, CPSF6, SIGLEC7, MAFB, CCKAR, SLC40A1, SAT1, NFE2L3, NKRF, CXCR4, SRGN, DPEP2, ACOT4, STXBP2, DAZAP2, CTD-2036J7.1, TPCN2, CXCL10, EIF2A, CSF2RA, XAB2, GGT7,
RYR1, CAND1, RP11-685B14.1, NINJ2, AANAT, SAMD9L, ZHX1, NAIP, DNAJA4, FTL, HLA-DMB, GATM, PLD4, DDX5, BCL7B, HLA-DQB1, STK38L, TTC38, RP11-34P13.15, TRIM66, WSCD1, SIGLEC9, CC2D1B, AC091492.2, FMC1-LUC7L2,
PTPN6, SH3TC1, PDS5A, ICE1, AC092570.3, TOR1B, RP11-480N24.4, RAB3D, SMAP2, GALT, LAMC1, GIMAP6, HNRNPH1, ITSN2, WAS, GRAPL, NR1H3, OTULINL, RP11-835E18.4, PPP2R5E, SELL, MYRFL, MON1A, NUDT13, U47924.6,
CST3, CELF6, FAT1, NFATC2, EEF1A1P8, ABHD8, RPS27P25, COL4A1, RPS11P6, PDE4A, BAG3, CUL1, ZNF217, KLF3, H4C4, TSPYL1, RPL21P107, DST, ITPR2, ZSCAN29, SPTAN1, MTOR, TRAPPC11, LDLRAD4, TRIM11,
CHMP7, MB21D2, HECTD1, PPIP5K1, SNX6, FYTTD1, PSME3, SNHG28, JMY, AHRR, RGPD6, EIF4B, SLC12A7, GNS, PCDHGA4, JAML, TIMM10B, DOK2, STARD7, MOB1A, ITGB1, TMEM131L, SPSB2, EPB41L3, WASH5P,
IFI44, RNF216P1, HERPUD1, FTH1P7, AC096921.2, IDE, FAM89A, BCLAF1, BID, CSNK1G2, GHDC, IRF8, MATR3, RPL17P49, GDPD1, GNA13, CD53, CSDE1, AHNAK, TRIT1, DHX9, ARHGEF12, CDK13, EFTUD2, EFCAB14,
USP25, RPL21P120, TFE3, SIRPA, ATRN, NIN, RPL23P10, LPGAT1, PLCG2, ADRM1, SPI1, RAB5IF, CLIC4, OLFML2B, PTPN23, RP3-340B19.2, PLEKHA2, SLMAP, RP11-1415C14.3, OTUD6B, UBR5, MACF1, CEMIP2, RC3H2, UQCRC2
